Disease: autosomal dominant nonsyndromic deafness 81
Species: Rattus norvegicus
Database: Alliance of Genome Resources disease annotations
Description: An autosomal dominant nonsyndromic deafness that has material basis in heterozygous mutation in the ELMOD3 gene on chromosome 2p11.
Identifier: DOID:0070608
Synonyms: autosomal dominant deafness 81; DFNA81; HEARING LOSS, AUTOSOMAL DOMINANT 81
Parent terms: is a autosomal dominant nonsyndromic deafness
Evidence codes: IEA electronic annotation

Associated genes (1):
- Elmod3 (ELMO domain containing 3): implicated via orthology, IEA based on ELMOD3 (Hsa)
